Organism: Homo sapiens
Source: Gene Ontology annotations
Aspect: molecular function
Evidence codes: IDA direct assay; IEA electronic annotation

Genes annotated directly (1):
- NME1 (NME/NM23 nucleoside diphosphate kinase 1): enables, IDA (has input geranyl diphosphate(3-); has input geranylgeranyl diphosphate(3-)) PMID:10952986

Genes annotated directly: enables, IEA (8):
AK4P3, AK4, CMPK1, AK2, AK9, AK7, AK8, AK3

Further genes annotated to more specific terms (28):
DLG2, PMVK, UAP1, DTYMK, AK5, IP6K1, CMPK2, CASK, TJP2, MPP1, ITPKB, IP6K3, AK6, IP6K2, GUK1, CARD11, DLG1, NME3, ITPKA, MAGI3, NME4, PPIP5K2, NME2, NME9, NME6,
ITPKC, AK1, PPIP5K1

GO term: phosphotransferase activity, phosphate group as acceptor
Catalysis of the transfer of a phosphorus-containing group from one compound (donor) to a phosphate group (acceptor).
Identifier: GO:0016776
Parent terms: is a transferase activity, transferring phosphorus-containing groups
Child terms with annotated genes: inositol-1,3,4,5,6-pentakisphosphate kinase activity (5); inositol hexakisphosphate kinase activity (8); diphosphoinositol pentakisphosphate kinase activity (5); nucleoside diphosphate kinase activity (15); phosphomevalonate kinase activity (1); nucleoside triphosphate adenylate kinase activity (4); deoxynucleoside phosphate kinase activity, ATP as phosphate donor (8); farnesyl diphosphate kinase activity (1); nucleoside monophosphate kinase activity (19); protein serine pyrophosphorylase activity (1)
